Organism: Canis lupus familiaris
Source: Gene Ontology annotations
Aspect: biological process
Evidence codes: IBA biological aspect of ancestor; IEA electronic annotation; IMP mutant phenotype

Genes annotated directly (1):
- PATJ (PATJ crumbs cell polarity complex component): involved in, IMP PMID:17235357

Genes annotated directly: involved in, IEA (19):
- ATAT1 (alpha tubulin acetyltransferase 1)
- BICD2 (BICD cargo adaptor 2)
- CAMSAP3 (calmodulin regulated spectrin associated protein family member 3)
- CDK5R1 (cyclin dependent kinase 5 regulatory subunit 1)
- CEP70 (centrosomal protein 70)
- CYLD (CYLD lysine 63 deubiquitinase)
- DIXDC1 (DIX domain containing 1)
- FAM107A (family with sequence similarity 107 member A)
- MAP6D1 (MAP6 domain containing 1)
- MARK2 (microtubule affinity regulating kinase 2)
- MID1 (midline 1)
- PHLDB1 (pleckstrin homology like domain family B member 1)
- PHLDB2 (pleckstrin homology like domain family B member 2)
- PITPNM1 (phosphatidylinositol transfer protein membrane associated 1)
- PRKAA1 (protein kinase AMP-activated catalytic subunit alpha 1)
- PRKAA2 (protein kinase AMP-activated catalytic subunit alpha 2)
- PRKACA (protein kinase cAMP-activated catalytic subunit alpha)
- TRIM55 (tripartite motif containing 55)
- TRIM63 (tripartite motif containing 63)

Genes annotated directly: involved in, IBA; IEA (5):
GSK3A, MAP6, BICD1, GSK3B, IFT54

Further genes annotated to more specific terms (90):
A0A8I3N564, BORA, SKA1, HSPA1A, LOC102152698, A0A8I3NPG2, KATNB1, MAPK15, MAP1B, APC2, NUP62, CHMP3, CLASP2, CHMP2B, SKA3, KIF21A, CHMP4A, SLAIN2, MAPRE3, TPX2, CLIP3, PSRC1, EML2, GIT1, CKAP2,
SPAST, CAMSAP2, TUBB4A, ARHGEF2, RNF4, DYNC1H1, STMND1, SPAG5, STMN1, APC, NAV3, CHMP1A, PDE4DIP, MAP4, A0A8I3MHE3, NUMA1, LOC475831, CEP97, MAPRE1, CHMP2A, CDH5, SENP6, LOC100682736, STMN2, DCTN1,
FSD1, CLASP1, CAMSAP1, GBA2, STMN4, TTBK2, DRG1, CHMP7, SNCA, OCLN, STMN3, SLAIN1, INPP5J, FES, GAS2L1, LOC119865728, NAT9, CLTC, MAP1S, BMERB1, CKAP5, CCSAP, A0A8I3P3I5, CDK5RAP2, ABL1,
MAPT, RPS3, MAP2, NME7, TBCD, A0A8I3MRE1, CLIP1, GNAI1, ATXN7, CHMP4C, ANKRD53, TPR, PLK1, MAP1A, GAS2L2

GO term: regulation of microtubule cytoskeleton organization
Any process that modulates the frequency, rate or extent of the formation, arrangement of constituent parts, or disassembly of cytoskeletal structures comprising microtubules and their associated proteins.
Identifier: GO:0070507
Synonyms: regulation of microtubule cytoskeleton organisation; regulation of microtubule dynamics
Parent terms: is a regulation of microtubule-based process; is a regulation of cytoskeleton organization
Regulates: regulates microtubule cytoskeleton organization
Child terms with annotated genes: regulation of microtubule polymerization or depolymerization (68); regulation of spindle organization (30); regulation of microtubule anchoring at centrosome (1)
